regulation of systemic arterial blood pressure by vasopressin
Xenopus tropicalis, Gene Ontology annotations

The regulation of blood pressure mediated by the signaling molecule vasopressin. Vasopressin is produced in the hypothalamus, and affects vasoconstriction, and renal water transport.

Identifier: GO:0001992
Synonyms: blood pressure regulation by vasopressin
Parent terms: is a regulation of systemic arterial blood pressure by hormone
Aspect: biological process
Evidence codes: IBA biological aspect of ancestor

Genes annotated directly: involved in, IBA (5):
avpr1a avpr1b avpr2 avpr2c oxtr
